TMEM234 (Homo sapiens): relations recorded in curated interaction databases

TMEM234 interacts with ADRA1A (IntAct/BioGRID) [PMID 28298427]; AQP6 (IntAct/BioGRID) [PMID 32296183]; BRICD5 (IntAct/BioGRID) [PMID 32296183]; C5AR2 (IntAct/BioGRID) [PMID 28298427]; CREB3 (IntAct/BioGRID) [PMID 21516116, 31515488]; CREB3L1 (IntAct/BioGRID) [PMID 25416956]; CXCL9 (IntAct/BioGRID) [PMID 32296183]; FAM241B (IntAct/BioGRID) [PMID 32296183]; LMNA (BioGRID) [PMID 24623722]; SLC10A1 (IntAct/BioGRID) [PMID 32296183]; SLC10A6 (IntAct/BioGRID) [PMID 32296183]; SLC34A3 (IntAct/BioGRID) [PMID 32296183]; SLC35E3 (IntAct/BioGRID) [PMID 32296183]; SMAGP (IntAct/BioGRID) [PMID 32296183]; TMEM107 (IntAct/BioGRID) [PMID 32296183]; TMEM203 (IntAct/BioGRID) [PMID 32296183]; TMEM218 (IntAct/BioGRID) [PMID 32296183]; UNC50 (IntAct/BioGRID) [PMID 32296183]; VTI1B (IntAct/BioGRID) [PMID 32296183].